Organism: Drosophila melanogaster
Source: FlyBase gene groups

Atp-binding cassette transporters (ABC-T) (52):
CG31793, E23, CG31792, Mdr50, CG17646, Mdr49, Mdr65, CG4822, Abcd1, Eato, CG1494, Sur, Cftr, Mrp4, snu, w, l(2)03659, CG11898, CG31121, CG10226, CG9663, CG11147, bw, CG31689, CG1824,
osy, CG7627, Abcd3, MRP, CG8908, CG1801, CG6052, Atet, CG10505, rdog, Abca3, CG42816, CG31213, Hmt-1, CG32091, ldd, Mrp5, CG43672, CG3164, CG5853, ABCB7, CG9270, CG7806, CG9664, CG11069,
st, CG3156

Atp-binding cassette transporter-like - non-transporting (ABC-NT) (4):
- CG1703 (uncharacterized protein)
- CG9281 (uncharacterized protein)
- pix (pixie)
- CG9330 (uncharacterized protein)

Gene group: Atp-binding cassette transporter-like (ABC-TL)
Identifier: FBgg0000552
Child terms with annotated genes: Atp-binding cassette transporters (ABC-T) (52); Atp-binding cassette transporter-like - non-transporting (ABC-NT) (4)
